# Myocardium, Heart

Organism: Mus musculus
Source: singleCellBase
Tissue: Heart

Markers, PMID 31341279 (7):
Vsnl1 Nr2f2 Kcna5 Angpt1 Stard10 Nppa Cav1

Markers, PMID 31341279 (7):
- Bmp2 (bone morphogenetic protein 2)
- Hand1 (heart and neural crest derivatives expressed 1)
- Msx2 (msh homeobox 2)
- Rspo3 (R-spondin 3)
- Tbx2 (T-box 2)
- Tbx5 (T-box 5)
- Vsnl1 (visinin-like 1)

Markers, PMID 31341279 (10):
Bmp4, Cripto, Fhl1, Hand2, Isl1, Pitx2, Rgs5, Rspo3, Sema3c, Wnt5a

Markers, PMID 31341279 (6):
- Tbx5 (T-box 5)
- Vsnl1 (visinin-like 1)
- Nr2f2 (nuclear receptor subfamily 2, group F, member 2)
- Shox2 (SHOX homeobox 2)
- Wnt2 (WNT family member 2)
- Mab21l2 (mab-21-like 2)

Markers, PMID 31341279 (7):
Myl2 Nppa Irx4 Hey2 Myh7 Cited1 Nppb

Subtypes: Atria; Atrioventricular canal; Outflow Tract; Sinus Venosus; Ventricle
Papers: Single-cell analysis of cardiogenesis reveals basis for organ level developmental defects
